Organism: Homo sapiens
Source: Orphanet rare diseases and associated genes

Associated genes (1):
- ACADVL: disease-causing germline mutation(s), PMID:20301763

Disease: Very long chain acyl-CoA dehydrogenase deficiency
Very long-chain acyl-CoA dehydrogenase (VLCAD) deficiency (VLCADD) is an inherited disorder of mitochondrial long-chain fatty acid oxidation with a variable presentation including: cardiomyopathy, hypoketotic hypoglycemia, liver disease, exercise intolerance and rhabdomyolysis.
Identifier: ORPHA:26793
Parent terms: is a Fatty acid oxidation and ketogenesis disorder with hypertrophic cardiomyopathy; is a Acyl-CoA dehydrogenase deficiency; is a Muscular lipidosis
